Organism: Mus musculus
Source: TFLink, small- and large-scale evidence (part 4 of 5)

Targets, continued:
Pcdh10, Pcdh15, Pcdh17, Pcdh18, Pcdh19, Pcdh7, Pcdh9, Pcdha4b, Pcdhac2, Pcdhb1, Pcdhb15, Pcdhb17, Pcdhb3, Pcdhb5, Pcdhga1, Pcdhga10, Pcdhga12, Pcdhga3, Pcdhgb1, Pcdhgb4, Pcdhgb5, Pcdhgb6, Pcdhgb7, Pcdhgc3, Pcdhgc4,
Pced1a, Pced1b, Pcf11, Pcgf1, Pcgf2, Pcgf3, Pcgf5, Pcgf6, Pcid2, Pcif1, Pck1, Pck2, Pclaf, Pclo, Pcm1, Pcmt1, Pcmtd1, Pcmtd2, Pcna, Pcnp, Pcnt, Pcnx1, Pcnx2, Pcnx3, Pcnx4,
Pcolce, Pcolce2, Pcp4, Pcp4l1, Pcsk2, Pcsk4, Pcsk5, Pcsk6, Pcsk7, Pcsk9, Pctp, Pcx, Pcyox1, Pcyox1l, Pcyt1a, Pcyt1b, Pcyt2, Pdap1, Pdcd1, Pdcd10, Pdcd11, Pdcd2, Pdcd2l, Pdcd4, Pdcd5,
Pdcd6, Pdcd6ip, Pdcd7, Pdcl, Pdcl2, Pdcl3, Pde10a, Pde12, Pde1a, Pde1b, Pde3b, Pde4a, Pde4b, Pde4c, Pde4d, Pde4dip, Pde5a, Pde6a, Pde6b, Pde6d, Pde7a, Pde7b, Pde8a, Pde8b, Pde9a,
Pdf, Pdgfa, Pdgfb, Pdgfc, Pdgfd, Pdgfra, Pdgfrb, Pdgfrl, Pdha1, Pdha2, Pdhb, Pdhx, Pdia3, Pdia4, Pdia5, Pdia6, Pdik1l, Pdk1, Pdk2, Pdk3, Pdk4, Pdlim1, Pdlim2, Pdlim3, Pdlim5,
Pdlim7, Pdp1, Pdp2, Pdpk1, Pdpn, Pdpr, Pdrg1, Pds5a, Pds5b, Pdss1, Pdss2, Pdxdc1, Pdxk, Pdxp, Pdzd11, Pdzd2, Pdzd4, Pdzd7, Pdzd8, Pdzd9, Pdzk1, Pdzk1ip1, Pdzrn3, Pea15a, Peak1,
Pear1, Pebp1, Pecam1, Pecr, Peds1, Pef1, Peg10, Peg12, Peg3, Peli1, Peli2, Peli3, Pelo, Pelp1, Pemt, Penk, Pepd, Pepf, Per1, Per2, Per3, Perp, Pes1, Pet100, Pet117,
Pex1, Pex10, Pex11a, Pex11b, Pex11g, Pex12, Pex13, Pex14, Pex16, Pex19, Pex26, Pex3, Pex5, Pex5l, Pex6, Pex7, Pf4, Pfas, Pfdn1, Pfdn2, Pfdn4, Pfdn5, Pfdn6, Pfkfb1, Pfkfb2,
Pfkfb3, Pfkfb4, Pfkl, Pfkm, Pfkp, Pfn1, Pfn2, Pfn3, Pfn4, Pgam1, Pgam5, Pgap1, Pgap2, Pgap3, Pgap4, Pgap6, Pgbd1, Pgbd5, Pgd, Pgf, Pgghg, Pggt1b, Pgk1, Pgls, Pglyrp1,
Pglyrp2, Pgm1, Pgm2, Pgm2l1, Pgm3, Pgm5, Pgp, Pgpep1, Pgpep1l, Pgrmc1, Pgrmc2, Pgs1, Phactr1, Phactr2, Phactr3, Phactr4, Phax, Phb1, Phb2, Phc2, Phc3, Pheta1, Pheta2, Phf1, Phf10,
Phf11, Phf11a, Phf12, Phf13, Phf14, Phf19, Phf2, Phf20, Phf20l1, Phf21a, Phf21b, Phf23, Phf24, Phf3, Phf5a, Phf6, Phf7, Phf8, Phgdh, Phip, Phka1, Phka2, Phkb, Phkg1, Phkg2,
Phlda1, Phlda2, Phlda3, Phldb1, Phldb2, Phldb3, Phlpp1, Phlpp2, Phospho1, Phospho2, Phox2a, Phpt1, Phrf1, Phtf1, Phtf2, Phxr2, Phxr4, Phyh, Phyhd1, Phyhipl, Phykpl, Pi16, Pi4k2a, Pi4k2b, Pi4ka,
Pi4kb, Pianp, Pias1, Pias2, Pias3, Pias4, Picalm, Pick1, Pid1, Pidd1, Pierce2, Piezo1, Piezo2, Pif1, Piga, Pigb, Pigc, Pigf, Pigg, Pigh, Pigk, Pigl, Pigm, Pign, Pigo,
Pigp, Pigq, Pigr, Pigs, Pigt, Pigu, Pigv, Pigw, Pigx, Pigyl, Pigz, Pih1d1, Pih1d2, Pik3ap1, Pik3c2a, Pik3c2b, Pik3c2g, Pik3c3, Pik3ca, Pik3cb, Pik3cd, Pik3cg, Pik3ip1, Pik3r1, Pik3r2,
Pik3r3, Pik3r4, Pik3r5, Pik3r6, Pikfyve, Pilra, Pilrb1, Pilrb2, Pim2, Pim3, Pimreg, Pin1, Pin4, Pink1, Pinlyp, Pinx1, Pip4k2a, Pip4k2b, Pip4k2c, Pip4p1, Pip4p2, Pip5k1a, Pip5k1c, Pip5kl1, Pipox,
Pir, Pisd, Pithd1, Pitpna, Pitpnb, Pitpnc1, Pitpnm1, Pitpnm2, Pitpnm3, Pitrm1, Pitx1, Pitx2, Pitx3, Piwil1, Piwil4, Pja1, Pja2, Pjvk, Pkd1, Pkd1l1, Pkd1l3, Pkd2, Pkd2l2, Pkdcc, Pkhd1,
Pkhd1l1, Pkia, Pkib, Pkig, Pklr, Pkm, Pkmyt1, Pkn1, Pkn2, Pkn3, Pknox1, Pknox2, Pkp2, Pkp3, Pkp4, Pla1a, Pla2g12a, Pla2g12b, Pla2g15, Pla2g1b, Pla2g2a, Pla2g4a, Pla2g4b, Pla2g4e, Pla2g4f,
Pla2g5, Pla2g6, Pla2g7, Pla2r1, Plaa, Plaat1, Plaat3, Plaat5, Plac1, Plac8, Plag1, Plagl1, Plagl2, Plat, Plau, Plaur, Plb1, Plbd1, Plbd2, Plcb1, Plcb2, Plcb3, Plcb4, Plcd1, Plcd3,
Plcd4, Plce1, Plcg1, Plcg2, Plch1, Plch2, Plcl1, Plcl2, Plcxd1, Plcxd2, Plcz1, Pld1, Pld2, Pld3, Pld4, Pld5, Pld6, Plec, Plek, Plek2, Plekha1, Plekha2, Plekha3, Plekha4, Plekha5,
Plekha6, Plekha7, Plekha8, Plekhb1, Plekhb2, Plekhd1, Plekhf1, Plekhf2, Plekhg1, Plekhg2, Plekhg3, Plekhg4, Plekhg5, Plekhg6, Plekhh1, Plekhh2, Plekhh3, Plekhj1, Plekhm1, Plekhm2, Plekhm3, Plekho1, Plekho2, Plg, Plgrkt,
Plin1, Plin2, Plin3, Plin5, Plk1, Plk2, Plk3, Plk4, Pln, Plod1, Plod2, Plod3, Plp2, Plpbp, Plpp1, Plpp2, Plpp3, Plpp5, Plpp6, Plpp7, Plppr2, Plppr5, Plrg1, Pls3, Plscr1,
Plscr2, Plscr3, Plscr4, Pltp, Plvap, Plxdc2, Plxna1, Plxna2, Plxna3, Plxnb1, Plxnb2, Plxnb3, Plxnc1, Plxnd1, Pm20d1, Pm20d2, Pmaip1, Pmel, Pmepa1, Pmf1, Pml, Pmm1, Pmm2, Pmp2, Pmp22,
Pmpca, Pmpcb, Pms1, Pms2, Pmvk, Pnisr, Pnkd, Pnkp, Pnldc1, Pnlip, Pnliprp2, Pnma1, Pnma8b, Pnn, Pno1, Pnp, Pnp2, Pnpla2, Pnpla3, Pnpla6, Pnpla7, Pnpla8, Pnpo, Pnpt1, Pnrc1,
Pnrc2, Poc1a, Poc1b, Poc5, Podn, Podnl1, Podxl2, Pofut1, Pofut2, Pofut4, Pogk, Poglut1, Poglut2, Poglut3, Pogz, Pola1, Pola2, Polb, Pold1, Pold2, Pold3, Pold4, Poldip2, Poldip3, Pole,
Pole2, Pole3, Pole4, Polg, Polg2, Polh, Poli, Polk, Poll, Polm, Poln, Polq, Polr1a, Polr1b, Polr1c, Polr1d, Polr1e, Polr1f, Polr1g, Polr1h, Polr1has, Polr2a, Polr2b, Polr2c, Polr2d,
Polr2e, Polr2f, Polr2g, Polr2h, Polr2i, Polr2j, Polr2k, Polr2l, Polr2m, Polr3a, Polr3b, Polr3c, Polr3d, Polr3e, Polr3f, Polr3g, Polr3gl, Polr3h, Polr3k, Polrmt, Pom121, Pom121l12, Pom121l2, Pomc, Pomgnt1,
Pomgnt2, Pomk, Pomp, Pomt1, Pomt2, Pon2, Pon3, Pop1, Pop4, Pop5, Pop7, Popdc1, Popdc2, Por, Porcn, Postn, Pot1a, Pot1b, Pou2af3, Pou2f1, Pou2f2, Pou3f3, Pou4f1, Pou5f2, Pou6f1,
Pou6f2, Ppa1, Ppa2, Ppan, Ppara, Ppard, Ppargc1a, Ppargc1b, Ppat, Ppcdc, Ppcs, Ppdpf, Ppef2, Ppfia1, Ppfia2, Ppfia3, Ppfia4, Ppfibp1, Ppfibp2, Pphln1, Ppia, Ppib, Ppic, Ppid, Ppie,
Ppif, Ppig, Ppih, Ppil1, Ppil2, Ppil3, Ppil4, Ppil6, Ppip5k1, Ppip5k2, Ppl, Ppm1a, Ppm1b, Ppm1d, Ppm1e, Ppm1f, Ppm1g, Ppm1h, Ppm1j, Ppm1k, Ppm1l, Ppm1m, Ppme1, Ppox, Ppp1ca,
Ppp1cb, Ppp1cc, Ppp1r10, Ppp1r11, Ppp1r12a, Ppp1r12b, Ppp1r12c, Ppp1r13b, Ppp1r13l, Ppp1r14b, Ppp1r15a, Ppp1r15b, Ppp1r16a, Ppp1r16b, Ppp1r18, Ppp1r2, Ppp1r21, Ppp1r26, Ppp1r27, Ppp1r35, Ppp1r37, Ppp1r3b, Ppp1r3c, Ppp1r3d, Ppp1r3e,
Ppp1r3f, Ppp1r42, Ppp1r7, Ppp1r8, Ppp1r9a, Ppp1r9b, Ppp2ca, Ppp2cb, Ppp2r1a, Ppp2r1b, Ppp2r2a, Ppp2r2d, Ppp2r3a, Ppp2r3c, Ppp2r3d, Ppp2r5a, Ppp2r5b, Ppp2r5c, Ppp2r5d, Ppp2r5e, Ppp3ca, Ppp3cb, Ppp3cc, Ppp3r1, Ppp3r2,
Ppp4c, Ppp4r1, Ppp4r2, Ppp4r3a, Ppp4r3b, Ppp4r4, Ppp5c, Ppp6c, Ppp6r1, Ppp6r2, Ppp6r3, Pprc1, Ppt1, Ppt2, Pptc7, Ppwd1, Pqbp1, Pradc1, Praf2, Prag1, Pram1, Pramel1, Pramel12, Pramel51, Prap1,
Prc1, Prcc, Prcp, Prdm1, Prdm10, Prdm11, Prdm12, Prdm13, Prdm15, Prdm16, Prdm2, Prdm4, Prdm5, Prdm8, Prdm9, Prdx1, Prdx2, Prdx3, Prdx4, Prdx5, Prdx6, Preb, Prelid1, Prelid2, Prelid3a,
Prelid3b, Prelp, Prep, Prepl, Prex1, Prex2, Prf1, Prg2, Prg4, Prickle1, Prickle2, Prickle3, Prickle4, Prim1, Prim2, Primpol, Prkaa1, Prkaa2, Prkab1, Prkab2, Prkaca, Prkacb, Prkag1, Prkag2, Prkag3,
Prkar1a, Prkar1b, Prkar2a, Prkar2b, Prkca, Prkcb, Prkcd, Prkce, Prkcg, Prkch, Prkci, Prkcq, Prkcsh, Prkcz, Prkd2, Prkd3, Prkdc, Prkg1, Prkg2, Prkn, Prkra, Prkrip1, Prkx, Prlr, Prm1,
Prm2, Prmt2, Prmt3, Prmt5, Prmt6, Prmt7, Prmt9, Prn, Prnd, Prnp, Prob1, Proc, Procr, Prodh, Prodh2, Prok1, Prok2, Prokr1, Prokr2, Prom1, Prop1, Prorp, Prorsd1, Pros1, Proser1,
Proser2, Proser3, Prox1, Proz, Prpf18, Prpf19, Prpf3, Prpf31, Prpf38a, Prpf38b, Prpf39, Prpf4, Prpf40a, Prpf40b, Prpf4b, Prpf6, Prpf8, Prps1, Prps1l3, Prps2, Prpsap1, Prpsap2, Prr11, Prr12, Prr13,
Prr14, Prr14l, Prr15, Prr15l, Prr18, Prr19, Prr3, Prr32, Prr5, Prr5l, Prr7, Prrc1, Prrc2a, Prrc2b, Prrc2c, Prrg1, Prrg2, Prrg4, Prrt4, Prrx2, Prss12, Prss23, Prss27, Prss28, Prss30,
Prss36, Prss40, Prss41, Prss42, Prss44, Prss46, Prss47, Prss48, Prss50, Prss51, Prss52, Prss54, Prss55, Prss57, Prtn3, Prune1, Prune2, Prx, Prxl2a, Prxl2b, Prxl2c, Psap, Psat1, Psd, Psd3,
Psd4, Psen1, Psen2, Psenen, Psg16, Psip1, Pskh1, Psma1, Psma2, Psma3, Psma4, Psma5, Psma6, Psma7, Psma8, Psmb1, Psmb10, Psmb2, Psmb3, Psmb4, Psmb5, Psmb6, Psmb7, Psmb8, Psmb9,
Psmc1, Psmc2, Psmc3, Psmc3ip, Psmc4, Psmc5, Psmc6, Psmd1, Psmd10, Psmd11, Psmd12, Psmd13, Psmd14, Psmd2, Psmd3, Psmd4, Psmd5, Psmd6, Psmd7, Psmd8, Psmd9, Psme1, Psme2, Psme3, Psme3ip1,
Psme4, Psmf1, Psmg1, Psmg2, Psmg3, Psmg4, Pspc1, Psph, Psrc1, Pstk, Pstpip1, Ptafr, Ptbp1, Ptbp2, Ptbp3, Ptcd1, Ptcd2, Ptcd3, Ptch1, Ptch2, Ptdss1, Ptdss2, Pten, Pter, Ptger1,
Ptger2, Ptger4, Ptges, Ptges2, Ptges3, Ptges3l, Ptgfr, Ptgfrn, Ptgis, Ptgr1, Ptgr2, Ptgr3, Ptgs1, Ptgs2, Pth1r, Pthlh, Ptk2, Ptk2b, Ptma, Ptms, Ptn, Ptov1, Ptp4a1, Ptp4a2, Ptp4a3,
Ptpa, Ptpdc1, Ptpn1, Ptpn11, Ptpn12, Ptpn13, Ptpn14, Ptpn18, Ptpn2, Ptpn20, Ptpn21, Ptpn22, Ptpn23, Ptpn3, Ptpn4, Ptpn6, Ptpn7, Ptpn9, Ptpra, Ptprc, Ptprd, Ptpre, Ptprf, Ptprg, Ptprj,
Ptprk, Ptprm, Ptprn, Ptpro, Ptprr, Ptprs, Ptprt, Ptpru, Ptprz1, Ptrh1, Ptrh2, Ptrhd1, Pts, Pttg1, Pttg1ip, Ptx3, Puf60, Pum1, Pum2, Pum3, Pura, Purb, Purg, Pus1, Pus10,
Pus3, Pus7, Pus7l, Pusl1, Pvr, Pwp1, Pwp2, Pwwp2a, Pwwp2b, Pwwp3a, Pwwp3b, Pxdc1, Pxdn, Pxk, Pxmp2, Pxmp4, Pxn, Pxylp1, Pycard, Pycr1, Pycr2, Pycr3, Pygb, Pygl, Pygm,
Pygo1, Pygo2, Pym1, Pyroxd1, Pyroxd2, Pyurf, Pzp2, Qars1, Qdpr, Qki, Qng1, Qpctl, Qprt, Qrfpr, Qrich1, Qrsl1, Qser1, Qsox1, Qsox2, Qtgal, Qtman, Qtrt1, Qtrt2, R3hcc1, R3hcc1l,
R3hdm1, R3hdm2, R3hdm4, Rab10, Rab11a, Rab11b, Rab11fip1, Rab11fip2, Rab11fip3, Rab11fip4, Rab11fip5, Rab12, Rab13, Rab14, Rab15, Rab17, Rab18, Rab1a, Rab1b, Rab21, Rab22a, Rab23, Rab24, Rab25, Rab26,
Rab27a, Rab28, Rab29, Rab2a, Rab2b, Rab30, Rab31, Rab32, Rab33b, Rab34, Rab35, Rab36, Rab37, Rab39a, Rab39b, Rab3a, Rab3b, Rab3c, Rab3d, Rab3gap1, Rab3gap2, Rab3il1, Rab40b, Rab40c, Rab42,
Rab43, Rab44, Rab4a, Rab4b, Rab5a, Rab5b, Rab5c, Rab5if, Rab6a, Rab7, Rab7b, Rab8a, Rab8b, Rab9, Rabac1, Rabep1, Rabep2, Rabepk, Rabgap1, Rabgap1l, Rabgef1, Rabggta, Rabggtb, Rabif, Rabl2,
Rabl3, Rabl6, Rac1, Rac2, Rac3, Racgap1, Rack1, Rad1, Rad17, Rad18, Rad21, Rad23a, Rad23b, Rad50, Rad51, Rad51ap1, Rad51ap2, Rad51b, Rad51c, Rad51d, Rad52, Rad54b, Rad54l, Rad54l2, Rad9a,
Rad9b, Radil, Radx, Rae1, Raet1e, Raf1, Rag2, Rai1, Rai14, Rala, Ralb, Ralbp1, Ralgapa1, Ralgapa2, Ralgapb, Ralgds, Ralgps1, Ralgps2, Raly, Ramac, Ramacl, Ramp1, Ramp2, Ran, Ranbp1,
Ranbp10, Ranbp17, Ranbp2, Ranbp3, Ranbp3l, Ranbp6, Ranbp9, Rangap1, Rangrf, Rap1a, Rap1b, Rap1gap, Rap1gap2, Rap1gds1, Rap2a, Rap2c, Rapgef1, Rapgef2, Rapgef3, Rapgef4, Rapgef5, Rapgef6, Rapgefl1, Raph1, Rapsn,
Rara, Rarb, Rarg, Rarres1, Rarres2, Rars1, Rars2, Rasa1, Rasa2, Rasa3, Rasa4, Rasal1, Rasal2, Rasal3, Rasd1, Rasd2, Rasgef1b, Rasgrf2, Rasgrp2, Rasgrp3, Rasgrp4, Rasl10a, Rasl10b, Rasl11a, Rasl11b,
Rasl2-9, Rassf1, Rassf10, Rassf2, Rassf3, Rassf4, Rassf5, Rassf6, Rassf7, Rassf8, Rassf9, Raver1, Raver2, Rb1, Rb1cc1, Rbak, Rbbp4, Rbbp5, Rbbp6, Rbbp7, Rbbp8, Rbbp9, Rbck1, Rbfa, Rbfox2,
Rbfox3, Rbis, Rbks, Rbl1, Rbl2, Rbm10, Rbm11, Rbm12, Rbm12b1, Rbm12b2, Rbm14, Rbm15, Rbm15b, Rbm17, Rbm18, Rbm19, Rbm22, Rbm25, Rbm26, Rbm27, Rbm28, Rbm3, Rbm33, Rbm34, Rbm38,
Rbm39, Rbm4, Rbm41, Rbm42, Rbm43, Rbm44, Rbm45, Rbm46, Rbm47, Rbm48, Rbm4b, Rbm5, Rbm6, Rbm7, Rbm8a, Rbms1, Rbms2, Rbms3, Rbmx, Rbmx2, Rbmxl1, Rbmxl2, Rbp1, Rbp4, Rbp7,
Rbpj, Rbpjl, Rbpms, Rbpms2, Rbsn, Rbx1, Rc3h1, Rc3h2, Rcan1, Rcan2, Rcan3, Rcbtb1, Rcbtb2, Rcc1, Rcc1l, Rcc2, Rccd1, Rce1, Rchy1, Rcl1, Rcn1, Rcn2, Rcn3, Rcor1, Rcor2,
Rcor3, Rcsd1, Rdh1, Rdh10, Rdh11, Rdh12, Rdh13, Rdh14, Rdh16, Rdh16f1, Rdh16f2, Rdh5, Rdh7, Rdh8, Rdh9, Rdm1, Rdx, Rec114, Rec8, Reck, Recql, Recql4, Recql5, Reep3, Reep4,
Reep5, Reep6, Rela, Relb, Relch, Rell1, Rell2, Reln, Relt, Rem1, Rem2, Ren1, Renbp, Repin1, Reps1, Reps2, Rer1, Rere, Rerg, Resf1, Rest, Retn, Retreg1, Retreg2, Retreg3,
Retsat, Rev1, Rev3l, Rex1bd, Rexo1, Rexo2, Rexo4, Rexo5, Rfc1, Rfc2, Rfc3, Rfc4, Rfc5, Rfesd, Rffl, Rfk, Rflnb, Rfng, Rft1, Rftn2, Rfwd3, Rfx1, Rfx2, Rfx3, Rfx5,
Rfx7, Rfx8, Rfxank, Rfxap, Rgcc, Rgl1, Rgl2, Rgl3, Rgma, Rgmb, Rgn, Rgp1, Rgr, Rgs1, Rgs10, Rgs12, Rgs14, Rgs16, Rgs18, Rgs19, Rgs2, Rgs22, Rgs3, Rgs4, Rgs5,
Rgs6, Rgs7, Rgs8, Rgs9, Rgs9bp, Rgsl1, Rhbdd1, Rhbdd2, Rhbdd3, Rhbdf1, Rhbdf2, Rhbdl1, Rhbdl2, Rhbdl3, Rhbg, Rhcg, Rhd, Rheb, Rhebl1, Rhno1, Rhoa, Rhob, Rhobtb1, Rhobtb2, Rhobtb3,
Rhoc, Rhod, Rhof, Rhog, Rhoh, Rhoj, Rhoq, Rhot1, Rhot2, Rhou, Rhov, Rhpn1, Rhpn2, Ribc1, Ribc2, Ric1, Ric3, Ric8a, Ric8b, Rictor, Rida, Rif1, Rigi, Riiad1, Rilp,
Rilpl1, Rilpl2, Rimklb, Rims1, Rims3, Rin1, Rin2, Rin3, Ring1, Rint1, Riok1, Riok2, Riok3, Riox1, Riox2, Ripk1, Ripk2, Ripk3, Ripk4, Ripor1, Ripor2, Ripor3, Ripply1, Ripply2, Ripply3,
Rit1, Rita1, Rlbp1, Rlf, Rlim, Rln1, Rmc1, Rmdn1, Rmdn2, Rmdn3, Rmi1, Rmi2, Rmnd1, Rmnd5a, Rmnd5b, Rmp64, Rnase10, Rnase11, Rnase12, Rnase4, Rnase6, Rnaseh1, Rnaseh2a, Rnaseh2b, Rnaseh2c,
Rnasek, Rnasel, Rnaset2a, Rnaset2b, Rnd1, Rnd2, Rnd3, Rnf10, Rnf103, Rnf11, Rnf111, Rnf113a1, Rnf113a2, Rnf114, Rnf115, Rnf121, Rnf122, Rnf123, Rnf125, Rnf126, Rnf128, Rnf13, Rnf130, Rnf135, Rnf138,
Rnf138rt1, Rnf139, Rnf14, Rnf141, Rnf144a, Rnf144b, Rnf145, Rnf146, Rnf149, Rnf150, Rnf151, Rnf152, Rnf157, Rnf166, Rnf167, Rnf168, Rnf169, Rnf170, Rnf181, Rnf182, Rnf185, Rnf186, Rnf187, Rnf19a, Rnf19b,
Rnf2, Rnf20, Rnf207, Rnf208, Rnf212, Rnf213, Rnf214, Rnf215, Rnf216, Rnf217, Rnf220, Rnf222, Rnf225, Rnf227, Rnf24, Rnf25, Rnf26, Rnf26rt, Rnf31, Rnf32, Rnf34, Rnf38, Rnf39, Rnf4, Rnf40,
Rnf41, Rnf43, Rnf44, Rnf5, Rnf6, Rnf7, Rnf7l, Rnf8, Rnft1, Rnft2, Rngtt, Rnh1, Rnls, Rnmt, Rnpc3, Rnpep, Rnpepl1, Rnps1, Ro60, Robo1, Robo2, Robo3, Rock1, Rock2, Rogdi,
Rom1, Romo1, Ropn1, Ropn1l, Ror1, Ror2, Rora, Rorb, Rorc, Rp2, Rp9, Rpa1, Rpa3, Rpain, Rpap1, Rpap2, Rpap3, Rpe, Rpf1, Rpf2, Rpgr, Rpgrip1, Rpgrip1l, Rph3a, Rph3al,
Rpia, Rpl10, Rpl10a, Rpl11, Rpl12, Rpl13, Rpl13a, Rpl14, Rpl15, Rpl17, Rpl18, Rpl18a, Rpl19, Rpl21, Rpl22, Rpl22l1, Rpl23, Rpl23a, Rpl24, Rpl26, Rpl27, Rpl27a, Rpl28, Rpl29, Rpl3,
Rpl30, Rpl31, Rpl32, Rpl34, Rpl35, Rpl35a, Rpl36, Rpl36a, Rpl36a-ps1, Rpl37, Rpl37a, Rpl38, Rpl39, Rpl39l, Rpl3l, Rpl4, Rpl41, Rpl5, Rpl6, Rpl7, Rpl7a, Rpl7l1, Rpl8, Rpl9, Rplp0,
Rplp1, Rplp2, Rpn1, Rpn2, Rpp14, Rpp21, Rpp25l, Rpp30, Rpp38, Rpp40, Rprd1a, Rprd1b, Rprd2, Rprm, Rprml, Rps10, Rps11, Rps12, Rps13, Rps14, Rps15, Rps15a, Rps16, Rps17, Rps18,
Rps19, Rps19bp1, Rps2, Rps20, Rps21, Rps23, Rps23rg1, Rps24, Rps25, Rps26, Rps27, Rps27a, Rps27l, Rps28, Rps29, Rps3, Rps3a1, Rps4x, Rps5, Rps6, Rps6ka1, Rps6ka2, Rps6ka3, Rps6ka4, Rps6ka5,
Rps6kb1, Rps6kb2, Rps6kc1, Rps6kl1, Rps7, Rps8, Rps9, Rpsa, Rptor, Rpusd1, Rpusd2, Rpusd3, Rpusd4, Rrad, Rraga, Rragb, Rragc, Rragd, Rras, Rras2, Rrbp1, Rreb1, Rrh, Rrm1, Rrm2,
Rrm2b, Rrn3, Rrp1, Rrp12, Rrp15, Rrp1b, Rrp36, Rrp7a, Rrp8, Rrp9, Rrs1, Rsad1, Rsad2, Rsbn1, Rsbn1l, Rsf1, Rskr, Rsl1, Rsl1d1, Rsl24d1, Rsph1, Rsph10b, Rsph14, Rsph3a, Rsph3b,
Rsph4a, Rsph9, Rspo1, Rspo2, Rspo3, Rspry1, Rsrc1, Rsrc2, Rsrp1, Rsu1, Rtbdn, Rtca, Rtcb, Rtel1, Rtf1, Rtf2, Rtkn, Rtkn2, Rtl3, Rtl5, Rtl6, Rtl8b, Rtl8c, Rtl9, Rtn1,
Rtn3, Rtn4, Rtn4ip1, Rtn4r, Rtn4rl1, Rtn4rl2, Rtp4, Rtraf, Rttn, Rubcn, Rubcnl, Rufy1, Rufy2, Rufy3, Rufy4, Rundc1, Rundc3a, Rundc3b, Runx1t1, Runx2, Runx3, Rusc1, Rusc2, Rusf1, Ruvbl1,
Ruvbl2, Rwdd1, Rwdd2a, Rwdd2b, Rwdd3, Rwdd4a, Rxfp2, Rxfp3, Rxra, Rxrb, Rxrg, Rxylt1, Rybp, Ryk, Ryr2, S100a1, S100a10, S100a11, S100a13, S100a14, S100a16, S100a2, S100a3, S100a4, S100a6,
S100a7a, S100a8, S100pbp, S100z, S1pr1, S1pr2, S1pr5, Saa4, Saal1, Sac3d1, Sack1a, Sack1b, Sack1d, Sack1f, Sack1g, Sack1h, Sacm1l, Sacs, Sae1, Safb, Safb2, Sag, Sall2, Sall4, Samd1,
Samd10, Samd11, Samd12, Samd13, Samd14, Samd15, Samd4, Samd8, Samd9l, Samhd1, Samm50, Samsn1, Samtor, Sanbr, Sap25, Sap30, Sap30bp, Sap30l, Sapcd2, Sar1a, Sar1b, Saraf, Sardh, Sarm1, Sarnp,
Sars1, Sars2, Sart1, Sart3, Sash1, Sash3, Sass6, Sat1, Sat2, Satb1, Satb2, Sav1, Saxo2, Saxo5, Saxo6, Saysd1, Sbds, Sbf1, Sbf2, Sbk1, Sbk2, Sbno1, Sbno2, Sbsn, Sc5d,
Scaf1, Scaf11, Scaf4, Scaf8, Scai, Scamp2, Scamp3, Scamp4, Scamp5, Scand1, Scap, Scara3, Scara5, Scarb1, Scarb2, Scarf1, Scarf2, Sccpdh, Scd1, Scd2, Scd3, Scd4, Scel, Scfd1, Scfd2,
Scg2, Scg3, Scg5, Scgb1c1, Scgn, Schip1, Scimp, Scin, Sclt1, Scly, Scmh1, Scml2, Scml4, Scn11a, Scn1a, Scn1b, Scn2a, Scn2b, Scn3a, Scn3b, Scn4a, Scn5a, Scn7a, Scn8a, Scn9a,
Scnm1, Scnn1a, Scnn1b, Scnn1g, Sco1, Sco2, Scoc, Scp2, Scpep1, Scrib, Scrn1, Scrn2, Scrn3, Scrt1, Scrt2, Scx, Scyl1, Scyl2, Scyl3, Sdad1, Sdc1, Sdc2, Sdc4, Sdcbp, Sdcbp2,
Sdccag8, Sde2, Sdf2, Sdf2l1, Sdf4, Sdha, Sdhaf2, Sdhaf3, Sdhaf4, Sdhb, Sdhc, Sdhd, Sdk1, Sdk2, Sdr39u1, Sdr42e1, Sdr9c7, Sds, Sdsl, Sebox, Sec11a, Sec11c, Sec13, Sec14l1, Sec14l2,
Sec14l4, Sec14l5, Sec16a, Sec16b, Sec22a, Sec22b, Sec22c, Sec23a, Sec23b, Sec23ip, Sec24a, Sec24b, Sec24c, Sec24d, Sec31a, Sec31b, Sec61a1, Sec61a2, Sec61b, Sec61bl, Sec61g, Sec62, Sec63, Secisbp2, Secisbp2l,
Sectm1b, Seh1l, Sel1l, Sel1l3, Sele, Selenbp1, Selenbp2, Selenof, Selenoh, Selenoi, Selenok, Selenom, Selenoo, Selenop, Selenos, Selenot, Selenov, Selenow, Sell, Selp, Selplg, Sem1, Sema3a, Sema3b, Sema3c,
Sema3d, Sema3e, Sema3f, Sema3g, Sema4a, Sema4b, Sema4c, Sema4d, Sema4f, Sema4g, Sema5a, Sema6a, Sema6b, Sema6c, Sema6d, Senp1, Senp2, Senp3, Senp5, Senp6, Senp7, Senp8, Sephs1, Sephs2, Sepsecs,
Septin1, Septin10, Septin11, Septin12, Septin2, Septin3, Septin4, Septin5, Septin6, Septin7, Septin8, Septin9, Serac1, Serbp1, Serf1, Serf2, Sergef, Serhl, Serinc1, Serinc2, Serinc3, Serinc4, Serinc5, Serp1, Serp2,
Serpina10, Serpina11, Serpina16, Serpina1a, Serpina1b, Serpina1c, Serpina1d, Serpina1f, Serpina3a, Serpina3f, Serpina3i, Serpina3k, Serpina3m, Serpina3n, Serpina6, Serpina7, Serpina9, Serpinb10, Serpinb12, Serpinb1a, Serpinb2, Serpinb5, Serpinb6a, Serpinb6b, Serpinb6c,
Serpinb7, Serpinb8, Serpinb9, Serpinb9c, Serpinc1, Serpind1, Serpine1, Serpine2, Serpine3, Serpinf1, Serpinf2, Serping1, Serpinh1, Serpini1, Sertad1, Sertad2, Sertad3, Sertad4, Sertm1, Sesn1, Sesn2, Sesn3, Sestd1, Set, Setbp1,
Setd1a, Setd1b, Setd2, Setd3, Setd5, Setd6, Setd7, Setdb2, Setmar, Setx, Sez6, Sez6l, Sez6l2, Sf1, Sf3a1, Sf3a2, Sf3a3, Sf3b1, Sf3b2, Sf3b3, Sf3b4, Sf3b6, Sfi1, Sfmbt1, Sfmbt2,
Sfn, Sfpq, Sfr1, Sfrp1, Sfrp2, Sfrp4, Sfswap, Sft2d1, Sft2d2, Sftpb, Sftpc, Sfxn1, Sfxn2, Sfxn3, Sfxn4, Sfxn5, Sgcb, Sgcd, Sgce, Sgcg, Sgf29, Sgip1, Sgk1, Sgk2, Sgk3,
Sgms1, Sgms2, Sgo1, Sgo2, Sgo2b, Sgpl1, Sgpp1, Sgpp2, Sgsh, Sgsm1, Sgsm2, Sgsm3, Sgta, Sgtb, Sh2b1, Sh2b2, Sh2b3, Sh2d3c, Sh2d4a, Sh2d5, Sh2d6, Sh3bgr, Sh3bgrl, Sh3bgrl2, Sh3bgrl3,
Sh3bp1, Sh3bp2, Sh3bp4, Sh3bp5, Sh3bp5l, Sh3d19, Sh3gl1, Sh3gl2, Sh3gl3, Sh3glb1, Sh3glb2, Sh3kbp1, Sh3pxd2a, Sh3pxd2b, Sh3rf1, Sh3rf2, Sh3rf3, Sh3tc1, Sh3yl1, Shank1, Shank2, Shank3, Sharpin, Shb, Shbg,
Shc1, Shc2, Shc4, Shcbp1, Shcbp1l, She, Shf, Shfl, Shisa4, Shisa5, Shisa7, Shisa8, Shisa9, Shisal1, Shisal2a, Shisal2b, Shkbp1, Shld1, Shld2, Shmt1, Shmt2, Shoc2, Shox2, Shpk, Shprh,
Shq1, Shroom1, Shroom3, Shroom4, Siae, Siah1a, Siah1b, Siah2, Sidt1, Sidt2, Sigirr, Siglec1, Siglec15, Siglecg, Siglecl2, Sigmar1, Sik1, Sik2, Sik3, Sike1, Sil1, Simc1, Sin3a, Sin3b, Sinhcaf,
Sipa1, Sipa1l1, Sipa1l2, Sipa1l3, Sir2l1, Siral2, Sirpa, Sirpb1c, Sirt1, Sirt2, Sirt3, Sirt4, Sirt5, Sirt6, Sirt7, Siva1, Six1, Six2, Six4, Six5, Ska1, Ska2, Ska3, Skap1, Skap2,
Ski, Skic2, Skic3, Skic8, Skida1, Skil, Skint2, Skp1, Skp2, Sla, Sla2, Slain1, Slain2, Slamf1, Slamf6, Slamf7, Slamf8, Slamf9, Slbp, Slc10a1, Slc10a2, Slc10a3, Slc10a4-ps, Slc10a5, Slc10a6,
Slc10a7, Slc11a1, Slc11a2, Slc12a2, Slc12a4, Slc12a5, Slc12a6, Slc12a7, Slc12a8, Slc12a9, Slc13a2, Slc13a4, Slc13a5, Slc14a1, Slc15a1, Slc15a2, Slc15a3, Slc15a4, Slc15a5, Slc16a1, Slc16a10, Slc16a11, Slc16a13, Slc16a14, Slc16a2,
Slc16a3, Slc16a5, Slc16a6, Slc16a8, Slc16a9, Slc17a1, Slc17a2, Slc17a4, Slc17a5, Slc17a6, Slc17a8, Slc17a9, Slc18a1, Slc18a3, Slc18b1, Slc19a1, Slc19a2, Slc19a3, Slc1a1, Slc1a2, Slc1a3, Slc1a4, Slc1a5, Slc1a6, Slc1a7,
Slc20a1, Slc20a2, Slc22a1, Slc22a12, Slc22a14, Slc22a15, Slc22a16, Slc22a17, Slc22a21, Slc22a23, Slc22a26, Slc22a30, Slc22a4, Slc22a5, Slc22a7, Slc23a1, Slc23a2, Slc23a3, Slc23a4, Slc24a2, Slc24a3, Slc24a4, Slc24a5, Slc25a1, Slc25a10,
Slc25a11, Slc25a12, Slc25a13, Slc25a14, Slc25a15, Slc25a16, Slc25a17, Slc25a19, Slc25a20, Slc25a21, Slc25a22, Slc25a23, Slc25a24, Slc25a25, Slc25a26, Slc25a27, Slc25a28, Slc25a29, Slc25a3, Slc25a30, Slc25a31, Slc25a32, Slc25a33, Slc25a34, Slc25a35,
Slc25a36, Slc25a38, Slc25a39, Slc25a4, Slc25a40, Slc25a42, Slc25a43, Slc25a44, Slc25a45, Slc25a46, Slc25a47, Slc25a48, Slc25a5, Slc25a51, Slc25a53, Slc25a54, Slc26a1, Slc26a10, Slc26a11, Slc26a2, Slc26a3, Slc26a6, Slc26a7, Slc27a1, Slc27a2,
Slc27a3, Slc27a4, Slc27a5, Slc27a6, Slc28a2, Slc28a3, Slc29a1, Slc29a2, Slc29a3, Slc2a1, Slc2a10, Slc2a12, Slc2a13, Slc2a2, Slc2a3, Slc2a4, Slc2a5, Slc2a6, Slc2a8, Slc2a9, Slc30a1, Slc30a10, Slc30a3, Slc30a4, Slc30a5,
Slc30a6, Slc30a7, Slc30a8, Slc30a9, Slc31a1, Slc31a2, Slc33a1, Slc33a2, Slc34a2, Slc34a3, Slc35a1, Slc35a2, Slc35a3, Slc35a4, Slc35a5, Slc35b1, Slc35b2, Slc35b3, Slc35b4, Slc35c1, Slc35d1, Slc35d2, Slc35e1, Slc35e2, Slc35e3,
Slc35e4, Slc35f1, Slc35f3, Slc35f5, Slc35f6, Slc35g1, Slc35h1, Slc36a1, Slc36a2, Slc36a4, Slc37a1, Slc37a2, Slc37a3, Slc37a4, Slc38a1, Slc38a10, Slc38a11, Slc38a12, Slc38a2, Slc38a3, Slc38a6, Slc38a7, Slc38a9, Slc39a1, Slc39a10,
Slc39a11, Slc39a13, Slc39a14, Slc39a3, Slc39a4, Slc39a6, Slc39a7, Slc39a8, Slc39a9, Slc3a1, Slc3a2, Slc40a1, Slc41a1, Slc41a2, Slc41a3, Slc43a1, Slc43a2, Slc43a3, Slc44a1, Slc44a3, Slc44a4, Slc45a1, Slc45a2, Slc45a3, Slc45a4,
Slc46a1, Slc46a3, Slc47a1, Slc48a1, Slc49a3, Slc49a4, Slc4a1, Slc4a10, Slc4a11, Slc4a1ap, Slc4a2, Slc4a3, Slc4a4, Slc4a5, Slc4a7, Slc4a8, Slc4a9, Slc50a1, Slc51b, Slc52a2, Slc52a3, Slc5a11, Slc5a3, Slc5a5, Slc5a6,
Slc60a1, Slc60a2a, Slc60a2b, Slc60a2c, Slc61a1, Slc66a1, Slc66a2, Slc66a3, Slc67a1, Slc67a2, Slc68a1, Slc68a2, Slc6a12, Slc6a13, Slc6a17, Slc6a19, Slc6a2, Slc6a20a, Slc6a20b, Slc6a21, Slc6a3, Slc6a4, Slc6a6, Slc6a8, Slc6a9,
Slc71a2, Slc72a1, Slc75a1, Slc7a1, Slc7a10, Slc7a11, Slc7a15, Slc7a2, Slc7a4, Slc7a5, Slc7a6, Slc7a6os, Slc7a7, Slc7a8, Slc8a3, Slc8b1, Slc9a1, Slc9a2, Slc9a3, Slc9a4, Slc9a5, Slc9a6, Slc9a8, Slc9a9, Slc9b1,
Slc9b2, Slc9d1, Slco1a1, Slco1a6, Slco1a7, Slco1b2, Slco2a1, Slco2b1, Slco3a1, Slco4a1, Slco4c1, Slf1, Slf2, Slfn2, Slfn3, Slfn4, Slfn5, Slfn8, Slfn9, Slfnl1, Slirp, Slit2, Slit3, Slitrk3, Slitrk5,
Slk, Slmap, Sln, Slpi, Sltm, Slu7, Slx1b, Slx4, Slx4ip, Slx9, Smad1, Smad2, Smad3, Smad4, Smad5, Smad6, Smad7, Smad9, Smagp, Smap1, Smap2, Smarca4, Smarca5, Smarcad1, Smarcal1,
Smarcb1, Smarcc1, Smarcc2, Smarcd1, Smarcd2, Smarcd3, Smarce1, Smc1a, Smc1b, Smc2, Smc3, Smc4, Smc5, Smc6, Smchd1, Smco2, Smco3, Smcr8, Smdt1, Smg1, Smg5, Smg6, Smg7, Smg8, Smg9,
Smim10l1, Smim11, Smim12, Smim13, Smim14, Smim17, Smim19, Smim20, Smim24, Smim26, Smim29, Smim3, Smim30, Smim33, Smim35, Smim40, Smim45, Smim5, Smim7, Smim8, Smlr1, Smn1, Smndc1, Smo, Smoc1

Transcription factor: Creb1 (cAMP responsive element binding protein 1)
